Phenotype: Colonic atresia
Species: Homo sapiens
Database: Human Phenotype Ontology gene annotations
Description: A developmental defect resulting in complete obliteration of the lumen of the colon. That is, there is an abnormal closure, or atresia of the tubular structure of the colon.
Identifier: HP:0010448
Synonyms: Atresia of the large intestine; Large intestinal atresia
Parent terms: is a Abnormal large intestine morphology; is a Intestinal atresia

Genes with this phenotype in their diseases (4):
- TTC7A (tetratricopeptide repeat domain 7A): gastrointestinal defects and immunodeficiency syndrome 1 (OMIM:243150, 13/15)
- COX7B (cytochrome c oxidase subunit 7B): linear skin defects with multiple congenital anomalies 1 (OMIM:309801, 1/8)
- HCCS (holocytochrome c synthase): linear skin defects with multiple congenital anomalies 1 (OMIM:309801, 1/8)
- NDUFB11 (NADH:ubiquinone oxidoreductase subunit B11): linear skin defects with multiple congenital anomalies 1 (OMIM:309801, 1/8)
